# Highly expressed in Mesenchymal stem cell derived amnion

Organism: Rattus norvegicus
Source: miEAA, Cellular miRNAome Highly expressed mature

microRNAs (9):
rno-let-7c-5p, rno-let-7f-5p, rno-miR-100-5p, rno-miR-10b-5p, rno-miR-143-3p, rno-miR-21-5p, rno-miR-22-3p, rno-miR-27a-3p, rno-miR-30a-5p
